Organism: Danio rerio
Source: FishEnrichr library GO Biological Process GeneRIF
Set type: genes linked to the term through PubMed papers that mention both

Genes (9):
- abcb10 (ATP binding cassette subfamily B member 10)
- etv7 (ETS variant transcription factor 7)
- hbaa1 (hemoglobin, alpha adult 1)
- hbbe1.1 (hemoglobin beta embryonic-1.1)
- lpar2b (lysophosphatidic acid receptor 2b)
- lpar3 (lysophosphatidic acid receptor 3)
- meis1b (Meis homeobox 1 b)
- mir144 (microRNA 144)
- rpl5a (ribosomal protein L5a)

Gene list: regulation of hemoglobin biosynthetic process (GO:0046984)
